# double-strand break repair via nonhomologous end joining

Organism: Danio rerio
Source: ZFIN single-gene phenotypes, by affected structure or process
Aspect: biological process

The repair of a double-strand break in DNA in which the two broken ends are rejoined with little or no sequence complementarity. Information at the DNA ends may be lost due to the modification of broken DNA ends. This term covers instances of separate pathways, called classical (or canonical) and alternative nonhomologous end joining (C-NHEJ and A-NHEJ). These in turn may further branch into sub-pathways, but evidence is still unclear.

Genes whose perturbation gives this phenotype (2):
- lig4 (DNA ligase 4): (decreased frequency) WT + MO1-lig4 ZDB-PUB-121010-28
- tp53 (tumor protein p53): (decreased frequency) WT + MO6-tp53 ZDB-PUB-150224-18; (increased frequency) tp53<zdf1/zdf1> ZDB-PUB-150224-18; (increased frequency) WT + MO4-tp53 ZDB-PUB-150224-18

Further genes annotated to more specific terms (1):
- lig3 (DNA ligase 3)

Identifier: GO:0006303
Synonyms: NHEJ
Parent terms: is a double-strand break repair
Child terms with annotated genes: double-strand break repair via alternative nonhomologous end joining (2)
